Organism: Homo sapiens
Source: ChEA3 tissue library, endocrine glands
Content: genes co-expressed with the factor in samples of this tissue

Co-expressed genes (300):
ASH1L, MYSM1, MEX3C, ZNF300, CCDC17, ERBIN, SCAF8, EEF2, KDM6A, TMBIM6, TSC1, TET3, PREPL, TNKS2, SON, BTBD1, UBR4, RNF114, OGA, WDR26, HEXB, PUM1, CHD2, ZNF782, DIP2B,
KYAT1, SFPQ, DDX6, TET2, KDM5C, RBM27, GATAD2B, FBXW7, USP32, RP11-767N6.2, SBNO1, MED13, LAMP1, CD164, POU2F1, WAC, PHF8, VEZF1, ZBTB40, RPL12P24, MXD1, BRAF, AFTPH, TNKS, ATG14,
TP53BP1, UBE4A, ZNF207, HECTD2, PPT1, KMT5A, NFAT5, RLF, CHIC1, FBXO28, LZTFL1, PPP6R3, UBXN7, MARCHF7, FNDC3A, RP11-456P18.2, ATP8A2P2, CEP162, IGF2R, ARL8B, ATXN1L, SMG1, FAM186B, FHIP1A, RP11-14I17.1,
CLTC, LATS2, DYRK1A, POU4F3, SCYL2, RNF185, PCF11, NPTN, AGFG1, GAPVD1, MAP3K19, KANSL1, SYNJ1, CCNT1, QSOX2, M6PR, ZFYVE1, PDC, KIDINS220, ZNF654, KRT18P4, RP11-173A8.2, RBM33, SPAG9, TFAP2E,
NEMP1, TRHR, RB1CC1, LHX4, LARP1B, NUFIP2, TAS2R3, AP5Z1, AC006539.3, REC114, ADAM20, RRP8, XKR6, PROCA1, RP11-18B3.3, TBC1D22B, GHC-602D8.2, LINGO3, SLC23A1, PPP1R15A, SKIL, INTS2, DIDO1, TEAD1, TRPM7,
WDR49, LAMP2, KMT2A, GTPBP1, CELF1, DMRTA1, RRAGD, RASAL2, LY96, FREY1, SEC61A2, RP11-192M23.1, MARK2P17, LIN54, ILRUN, POU5F1P4, RP11-393I2.2, ATF7IP, DVL2, TEX10, CREBRF, KLHL11, IQCJ, ZMYM4, FMR1,
ADAM11, SLC43A1, MARK2P8, PIK3R4, RYK, UBR5, PRSS37, KLHL24, ATP11B, ELL, CAMSAP2, ATP6V0D1, NUTM2E, ZHX2, ZNF441, GBF1, SART3, ADNP2, TP53INP1, IQUB, RC3H2, OVGP1, AKAP17BP, CCNT2, SNX8,
ZNF473, RP11-46A10.8, ZFYVE26, LGALS8, ZBTB33, ZNF292, RBM15, ZC3H11A, KPNA4, NF1, SPRING1, ZNF317, ATP13A3, FUBP1, CHRM4, MMGT1, LPIN2, OR2L13, TCF24, VPS41, DHX8, ARCN1, CD300LB, NUP98, HNRNPK,
RAB3GAP2, RP11-392O18.2, SNX32, MED1, UBQLN1, SEC16A, ZNF800, RBM12, NOTCH2, TMEM183A, ARHGAP12, RP11-157K17.5, MEP1B, PSMA2P1, ARHGAP5, CCDC83, OGFOD1P1, KHDC4, ZKSCAN8, HNRNPC, DLX2, SLC25A44, ANKHD1, SDAD1P1, PALS1,
ATP6V0E1, RP11-46A10.6, RNF11, REST, CLK3P2, POU1F1, TCF20, DPPA2P2, ZBTB26, SEC24A, ATP6V1C1, ARL13B, SEC23IP, ZNF649, ERF, AFF4, CCDC186, GPRC5C, GBA1, ARL5B, WNT16, NFYA, MFAP3, RBM19, ASXL2,
ELF1, ZBTB2, FZD6, NEU1, ZNF35, RABGAP1, WDR19, GALR2, EIF5, TAF2, HMGB1P14, RP11-468O2.1, CHD8, UHRF2, BRWD3, FHIP2A, JMJD1C, ARMCX5, MIA, ATP6V1H, WASHC5, SPATA25, PUM2, RC3H1, SLC12A6,
CICP16, MEF2A, C5orf34, SLFN12, ZNF644, PEA15, MORC3, RP11-1070B7.3, MRPS15P1, UAP1L1, CTD-2540L5.9, GABPA, GOLGA4, ASCC3, CLDN19, RP1-232L22__A.1, MOB1A, AC004980.7, TRIM37, ARIH1, EP300, RRN3, FOXJ3, AP004290.1, BCLAF1

Transcription factor: GPBP1L1 (GC-rich promoter binding protein 1 like 1)
